Organism: Homo sapiens
Source: miEAA, NPInter mature

microRNAs (23):
hsa-miR-103a-2-5p hsa-miR-1197 hsa-miR-129-5p hsa-miR-135b-5p hsa-miR-138-2-3p hsa-miR-202-3p hsa-miR-204-3p hsa-miR-205-5p hsa-miR-3064-3p hsa-miR-329-3p hsa-miR-362-5p hsa-miR-378a-5p hsa-miR-378b hsa-miR-378c hsa-miR-378d hsa-miR-378e hsa-miR-378f hsa-miR-378h hsa-miR-378i hsa-miR-422a hsa-miR-423-5p hsa-miR-532-3p hsa-miR-874-3p

microRNA set: AATK-AS1
